GOMF_UBIQUITIN_LIKE_PROTEIN_LIGASE_ACTIVITY
Homo sapiens, MSigDB 2026.2.Hs, GO molecular function

ubiquitin-like protein ligase activity

Exact source: GO:0061659

Members (404):
AMFR ANAPC10 ANAPC11 ANKIB1 AREL1 ARIH1 ARIH2 ARK2C ARK2N ARMC5 ASB1 ASB12 ASB2 ATG12 ATG3 ATG5 BARD1 BFAR BIRC2 BIRC3 BIRC7 BIRC8 BRAP BRCA1 BSPRY
BTRC C10orf90 CBL CBLB CBLC CBLL1 CBLL2 CBX4 CCNB1IP1 CDC42 CHFR CNOT4 COP1 CUL3 CUL4A CUL9 DCST1 DTX1 DTX2 DTX3 DTX3L DTX4 DZIP3 E4F1 EGR2
FANCL FBXL22 FBXO17 FBXO2 FBXO27 FBXO30 FBXO4 FBXO40 FBXO44 FBXO6 FBXW11 G2E3 GID4 HACE1 HDAC6 HECTD1 HECTD2 HECTD3 HECTD4 HECW1 HECW2 HERC1 HERC2 HERC2P3 HERC3
HERC4 HERC5 HERC6 HLTF HUWE1 IRF2BP1 IRF2BPL ITCH JADE2 KCMF1 KIAA1586 LNX1 LONRF1 LONRF2 LONRF3 LRSAM1 LTN1 MAEA MAP3K1 MARCHF1 MARCHF10 MARCHF11 MARCHF2 MARCHF3 MARCHF4
MARCHF5 MARCHF6 MARCHF7 MARCHF8 MARCHF9 MDM2 MED1 MED10 MED11 MED12 MED17 MED21 MED30 MED31 MED7 MED8 MEFV MEX3C MGRN1 MIB1 MIB2 MID1 MID2 MKRN1 MKRN2
MKRN3 MSL2 MUL1 MYCBP2 MYLIP NCCRP1 NEDD4 NEDD4L NEURL1 NEURL1B NEURL2 NEURL3 NEURL4 NFX1 NHLRC1 NHLRC3 NOSIP NSMCE1 NSMCE2 NT5C2 OBI1 PCGF3 PCGF5 PDZRN3 PELI1
PELI2 PELI3 PEX10 PEX2 PHF7 PIAS1 PIAS2 PIAS3 PIAS4 PJA1 PJA2 PML PPIL2 PPP1R11 PRKN PRPF19 RABGEF1 RAD18 RAD54L2 RAG1 RANBP2 RBBP6 RBCK1 RBX1 RC3H1
RC3H2 RCHY1 RFFL RFPL1 RFPL2 RFPL3 RFPL4A RFPL4AL1 RFPL4B RFWD3 RING1 RLIM RMND5A RMND5B RNF10 RNF103 RNF11 RNF111 RNF112 RNF113A RNF114 RNF115 RNF121 RNF122 RNF123
RNF125 RNF126 RNF128 RNF13 RNF130 RNF133 RNF135 RNF138 RNF139 RNF14 RNF144A RNF144B RNF145 RNF146 RNF148 RNF149 RNF150 RNF151 RNF152 RNF157 RNF166 RNF167 RNF168 RNF169 RNF170
RNF175 RNF180 RNF181 RNF182 RNF183 RNF185 RNF186 RNF187 RNF19A RNF19B RNF2 RNF20 RNF208 RNF212B RNF213 RNF215 RNF216 RNF217 RNF220 RNF223 RNF225 RNF227 RNF228 RNF25 RNF26
RNF31 RNF34 RNF38 RNF39 RNF4 RNF40 RNF41 RNF43 RNF44 RNF5 RNF6 RNF7 RNF8 RNFT1 RNFT2 RPGR SH3RF1 SH3RF2 SH3RF3 SHARPIN SHPRH SIAH1 SIAH2 SIAH3 SMURF1
SMURF2 STUB1 SYVN1 TMEM129 TOPORS TRAF2 TRAF3 TRAF3IP2 TRAF4 TRAF5 TRAF6 TRAF7 TRAIP TRIM10 TRIM11 TRIM13 TRIM14 TRIM15 TRIM16 TRIM17 TRIM2 TRIM21 TRIM22 TRIM23 TRIM24
TRIM25 TRIM26 TRIM27 TRIM28 TRIM3 TRIM31 TRIM32 TRIM33 TRIM34 TRIM35 TRIM36 TRIM37 TRIM38 TRIM39 TRIM4 TRIM40 TRIM41 TRIM43 TRIM43B TRIM44 TRIM45 TRIM47 TRIM48 TRIM49 TRIM49B
TRIM49C TRIM49D1 TRIM49D2 TRIM5 TRIM50 TRIM51 TRIM51G TRIM52 TRIM54 TRIM55 TRIM56 TRIM58 TRIM59 TRIM6 TRIM60 TRIM61 TRIM62 TRIM63 TRIM64 TRIM64B TRIM64C TRIM65 TRIM66 TRIM68 TRIM69
TRIM7 TRIM71 TRIM72 TRIM73 TRIM74 TRIM75 TRIM77 TRIM8 TRIM9 TRIML1 TRIML2 TRIP12 TTC3 UBE2C UBE2D1 UBE2D2 UBE2D3 UBE2K UBE2O UBE3A UBE3B UBE3C UBE3D UBE4A UBE4B
UBOX5 UBR1 UBR2 UBR3 UBR4 UBR5 UBR7 UFL1 UHRF1 UHRF2 VPS11 VPS18 WDR24 WSB1 WWP1 WWP2 XIAP ZBED1 ZFP91 ZMIZ1 ZMIZ2 ZNF451 ZNF598 ZNFX1 ZNRF1
ZNRF2 ZNRF3 ZNRF4 ZSWIM2
